Organism: Homo sapiens
Source: Harmonizome dataset DISEASES Text-mining Gene-Disease Association Evidence Scores
Set type: disease
Association: gene-disease associations from automated text-mining of biomedical literature
Measurement: association by text-mining

Genes (11):
KRT15 KRT20 DAND5 CLEC2A CDH1 NGFR MLANA FUT4 KRT7 AR TP53

Gene list: infiltrative basal cell carcinoma
